Gene list: RBM6
Species: Homo sapiens
Database: Harmonizome dataset Pathway Commons Protein-Protein Interactions
Description: RNA binding motif protein 6.  (NCBI Entrez Gene Database, 10180)
Link: http://www.ncbi.nlm.nih.gov/gene/10180
Set type: interacting protein
Association: protein-protein associations from low-throughput or high-throughput protein-protein interaction data
Measurement: association by data aggregation

Genes (9):
- ASB12 (ankyrin repeat and SOCS box containing 12)
- ASB18 (ankyrin repeat and SOCS box containing 18)
- FOS (Fos proto-oncogene, AP-1 transcription factor subunit)
- HNF4A (hepatocyte nuclear factor 4 alpha)
- SF3B3 (splicing factor 3b subunit 3)
- SIRT7 (sirtuin 7)
- SUMO2 (small ubiquitin like modifier 2)
- TAF7 (TATA-box binding protein associated factor 7)
- UBC (ubiquitin C)
